Organism: Homo sapiens
Source: Harmonizome dataset HPA Tissue Gene Expression Profiles
Set type: tissue
Association: gene-tissue associations by differential expression of gene across tissues
Measurement: gene expression by RNA-seq

High expression (653):
GAL3ST2, MIER3, ITM2C, FAM120A2P, ZNF575, CASP7, LEFTY1, NRARP, MDM2, SRI, KRCC1, OTOP2, FOXD2, SLC26A2, FRYL, CHMP4B, LETM1, ADORA2B, CEACAM1, FAM120A, SQOR, MLEC, PDE6A, BCL10, AIFM3,
PIGZ, MS4A12, KLK15, MAP2K6, ETHE1, NOX1, SIAE, CNNM4, BBC3, MUC12, BEST4, CANT1, CA4, UGDH, CLCN2, BEST2, FFAR4, PYY, PGGT1B, DCTPP1, HPDL, PDE9A, SATB2, GIPC1, NANS,
SIRT6, MTM1, NXPE1, CCDC112, TOR1B, LRRIQ4, FAR2, METTL2A, SELENBP1, GOLGA3, SPPL2A, TRPM6, SLC35B3, SIRAL1, COX6A1, TPSG1, MUC4, AHCYL2, SEC61G, LRRCC1, AKAP9, PREP, CEACAM7, TMCC3, NOXO1,
HEATR5A, PRR5L, RXFP4, FCGBP, SAMD13, LGALS3, PEX26, CA7, MRPL11, TMEM54, HNRNPAB, NUDT15, FLNB, NAT1, CPT1A, ZNRF2, MRPL13, SETD9, ARPIN-AP3S2, NXPE4, HIGD1A, LRRC59, ETNK1, B3GNT7, PKIB,
B3GALT5-AS1, AQP8, COX6B2, BRCC3, MPND, HK2, SLC26A6, SLC26A3, CDX1, B3GNT6, GSKIP, GOLPH3L, ATP8B1, UEVLD, TMEM250, AGPS, MACIR, LRPPRC, KIF13B, MUC2, SLC67A1-AS, TMEM238, CLTA, MIER1, FAM162A,
MKRN1, B3GALT1, NT5C3A, DHRS9, ABHD3, ZNF622, GDE1, KCTD5, FSIP2, NTSR1, TMEM44, SPAG1, EFNB2, SLC35A1, GPR37L1, ATP23, FDFT1, NXPE2, SLC35A3, NEU4, EPHB2, COA7, PDE8A, GPA33, ABHD17C,
GUCA2B, SUCLG2, LY75-CD302, LRATD1, LANCL3, NR3C2, NR2F6, HTR3C, FAM177A1, ST6GALNAC1, CLDN23, TDRD7, HLA-G, BEND3, TMEM141, TMEM106C, FZD5, PLCE1, COXFA4L3, TRABD2A, EIF4E2, CASP6, FBXO34, HRCT1, TDP2,
GUCA2A, MICOS10, LYPD8, LGALS4, GALNT8, TMEM170A, CEACAM5, PTGDR, HEPACAM2, ZBTB7A, HOXB13, MAVS, NEK3, ABCB11, SLC35D1, KRAS, ATP6V0D1, LRRC31, AVL9, CCDC47, CLCA4, NIPA2, TMIGD1, ZG16, PRELID2,
PRELID1, MYO1D, SH2D7, GALNT12, STRA13, SLC25A24, XIAP, PMM2, TMEM168, ITLN1, GNPTAB, PLGRKT, HOXB9, L1TD1, NIPSNAP3A, LINC01559, ORMDL2, LRRC26, C1QBP, ZIC2, TBX10, APPL2, GAR1, CMAS, SLC50A1,
CD70, SLC16A1, PADI2, ZNF124, ARV1, PHB1, FAT1, GFPT1, ST6GALNAC6, PANK3, ISX, CALML4, CA1, NEO1, CDH17, CDX2, SNAP29, SCO1, PLCD1, GPR15LG, SPMIP4, LRFN4, AKAP5, GNG5, FBXL14,
LSR, MTIF2, GSS, CYCS, EYS, CERS6, RAVER2, LCN15, ATP5PB, FARP2, SLC35A2, KRT12, PRR15, MLLT3, CSNK1G3, IARS2, B4GALNT2, S100A6, CHP1, RER1, CPT2, TMEM9B, NPY4R, ARFIP1, LRRC19,
CHST5, SNRPD1, DNAJB11, CNIH4, SLC44A1, XK, GLRA2, CDC42EP5, HINT1, SPTSSA, ARF3, TST, ST14, SNRPF, SLC52A2, ZCCHC10, SMIM2, CASP5, COX6A1P2, SNORC, COX7A2, TXNDC12, KIF16B, SLC9A3, ALG1,
PDCD6, COQ2, PHGR1, DSG2, C5orf63, B3GALT5, CPA6, FERMT1, CEBPG, S100A10, DARS2, CLIP2, MRPL27, DNAJC11, HAVCR1, ZZEF1, PRELID3B, TFF3, OTUD7A, RPS26, TRIM31, CLDN3, TOR4A, UGT2B17, NCR3LG1,
VIP, LARS2, TACR2, ADAP1, STPG1, COG2, PPP1R14D, APOBR, TOMM22, RYR2, AXDND1, ENTPD8, CLCA1, CA2, FMN1, PPARGC1B, MED18, PRR14L, RIMKLA, TTLL12, PLPBP, MAPKAPK5, MEP1A, LSM3, TLCD2,
GALNT4, SMIM15, SULT1B1, AKAP19, RFLNA, ATP10B, EFNA2, FASTKD1, TSPAN3, SYTL2, STPG4, MYCBP, GUCY2C, ENTPD5, TMEM236, BRPF3, GPR153, TMCO1, EPHA10, MRPL35, REG4, RFK, GALNT7, TXN, REP15,
TSPAN8, PDSS1, MRPL12, MLXIP, GPD2, PHLDA2, RPS27L, P2RY4, MRPS35, DAB2IP, SLC51B, MUC5AC, TJP3, FRMD1, DOP1B, CFD, NSUN3, RPP14, ARHGAP44, KRT24, PPDPF, CDHR1, BTNL3, TCP10L3, LMTK2,
EDEM3, NARS1, TMEM87B, NAAA, CMA1, LYSET, GOLIM4, BECN1, TTC39A, C9orf40, CEACAM3, NSF, GFER, TBC1D12, PHLPP2, GPBP1L1, MMAA, PLS1, CHMP2B, CES3, MPDU1, TMEM62, CTSA, ADTRP, GSR,
SLC9A2, NMNAT1, TMEM72, DPP3, LGR4, CCNYL1, PRXL2B, DHX32, DYRK2, GJA9, ANKDD1B, MIEN1, DAGLA, HMGCR, PWWP2A, SEMA4G, MARVELD3, KRT20, SCYL2, AMN, RNPEP, MUC5B, TMEM164, NICOL1, TXNDC17,
SCARA5, DOLPP1, TMX2, NET1, PSEN1, TMX1, DENND1B, DHDDS, GDPD3, KCTD9, SLC12A2, CHP2, ENDOD1, NTPCR, ALPI, MUC20, VWA5A, HOXD11, F2RL1, VPS4B, CKB, PAPSS2, C1QTNF12, MUC3A, FTH1,
EFNA4, GCNT3, ZDHHC3, RHBDL2, HSD11B2, YARS2, ACTL10, TMEM171, GNPNAT1, TUBAL3, GNE, OTULINL, RGP1, LSM4, FIBCD1, SELENOI, SPR, SLC6A7, SLC35A4, MGAT2, HSBP1L1, HDAC1, STYK1, HOXA13, MARS2,
IPMK, IPO8, BTNL8, TNFRSF11A, SLIRP, PRKAR2A, KCNV1, CLRN3, SRMS, ERN2, LIMA1, SLC35D2, KRT40, GGCT, SCAMP2, TRIAP1, CLDN4, GAL, UNG, GPR35, MEP1B, LIPH, HMGCS2, AGAP1, RPS18,
NAA35, MUC13, SCRIB, PLA2G10, PYGB, GALNT5, NRXN1, THG1L, TOMM40, VMA12, CLDN7, TLDC2, MUC17, MAB21L2, POC1B, ZNF774, TINAG, PAQR8, AP5M1, SPINK4, H3C10, BDH1, CYB5B, C1GALT1C1, LNPK,
FXYD3, EI24, MRPS18A, C1orf226, CCR10, UBE2K, VDAC2, EAPP, BCL2L15, VILL, ZNF703, C11orf86, SNRPG, AAGAB, REPIN1, NHEJ1, GAS2L3, ADAMDEC1, LRRC75A, ZDHHC23, BSG, CYFIP1, CDC42, YBX2, AIMP1,
MRPL3, FABP2, COX5A, SLC10A1, ZNF69, SNF8, TSPAN1, RPL17-C18orf32, CLTC, BRI3BP, ZFP91, NPY2R, CCNJL, COPG1, ATP5MC1, MEX3D, HHLA2, PACSIN2, ACOT13, EFCAB5, PPIA, SLC20A1, SNX7, CARMIL1, ABHD11,
AP1S1, ADAT3, TYMSOS, TM9SF3, SHD, TTLL6, CDKN2B, VIL1, SLC35G1, TRIML2, ROCK2, BLOC1S1, TFRC, LRRC1, SLC4A10, ACVRL1, LRIT2, CASK, PARL, GMDS, UQCRH, IMPA1, MTRNR2L2, MRPS33, FER1L6,
ZBED4, GRM8, DOK4, FARSB, TRPM5, C1orf53, SI, LEO1, VDR, TRPM4, MAGI3, SLC45A2, PIRT, PHF7, CCL28, RAB19, WNK4, TMEM253, STAP2, TM4SF20, MGAT4B, OPN3, MYO1A, UCK2, DHRS11,
FAM3D, SCGN, JTB

Low expression (49):
- CHTF8 (chromosome transmission fidelity factor 8)
- KYAT1 (kynurenine aminotransferase 1)
- ZSWIM8 (zinc finger SWIM-type containing 8)
- ZNF512B (zinc finger protein 512B)
- ZNF418 (zinc finger protein 418)
- CHRNE (cholinergic receptor nicotinic epsilon subunit)
- RRH (retinal pigment epithelium-derived rhodopsin homolog)
- AKAP8L (A-kinase anchoring protein 8 like)
- ITIH4 (inter-alpha-trypsin inhibitor heavy chain 4)
- CLK4 (CDC like kinase 4)
- PTOV1 (PTOV1 extended AT-hook containing adaptor protein)
- PJVK (pejvakin)
- POLN (DNA polymerase nu)
- CYP2E1 (cytochrome P450 family 2 subfamily E member 1)
- BPI (bactericidal permeability increasing protein)
- TBC1D29P (TBC1 domain family member 29, pseudogene)
- PKD2L2 (polycystin 2 like 2, transient receptor potential cation channel)
- COQ10A (coenzyme Q10A)
- GOLGA8J (golgin A8 family member J)
- AMY1A (amylase alpha 1A)
- IBA57-DT (IBA57 divergent transcript)
- FSBP (fibrinogen silencer binding protein)
- SLC26A9 (solute carrier family 26 member 9)
- TBC1D17 (TBC1 domain family member 17)
- SLC13A5 (solute carrier family 13 member 5)
- KRABD3 (KRAB domain containing 3)
- TJAP1 (tight junction associated protein 1)
- SCYL1 (SCY1 like pseudokinase 1)
- CFAP58 (cilia and flagella associated protein 58)
- WDR45 (WD repeat domain 45)
- ZNF559-ZNF177 (ZNF559-ZNF177 readthrough)
- RP1L1 (RP1 like 1)
- AMY1B (amylase alpha 1B)
- PRSS53 (serine protease 53)
- NR1D1 (nuclear receptor subfamily 1 group D member 1)
- VTN (vitronectin)
- THAP3 (THAP domain containing 3)
- CATSPERE (catsper channel auxiliary subunit epsilon)
- ADHFE1 (alcohol dehydrogenase iron containing 1)
- NPRL3 (NPR3 like, GATOR1 complex subunit)
- LRRC43 (leucine rich repeat containing 43)
- WBP2 (WW domain binding protein 2)
- HAMP (hepcidin antimicrobial peptide)
- MAU2 (MAU2 sister chromatid cohesion factor)
- FBXO40 (F-box protein 40)
- CHRNB1 (cholinergic receptor nicotinic beta 1 subunit)
- CATIP (ciliogenesis associated TTC17 interacting protein)
- PARP6 (poly(ADP-ribose) polymerase family member 6)
- RGL2 (ral guanine nucleotide dissociation stimulator like 2)

Gene list: colon
The part of the large intestine that extends from the cecum to the rectum. (BRENDA Tissue and Enzyme Source Ontology, BTO_0000269)
